ER overload response
Bos taurus, Gene Ontology annotations

The series of molecular signals initiated by the accumulation of normal or misfolded proteins in the endoplasmic reticulum and leading to activation of transcription by NF-kappaB.

Identifier: GO:0006983
Synonyms: endoplasmic reticulum overload response; EOR; ER-overload response
Parent terms: is a ER-nucleus signaling pathway; is a response to endoplasmic reticulum stress; is a cellular response to biotic stimulus
Aspect: biological process
Evidence codes: IBA biological aspect of ancestor; IEA electronic annotation; ISS sequence or structural similarity

Genes annotated directly (4):
- DDIT3 (DNA damage inducible transcript 3): involved in, IBA
- EIF2AK3 (eukaryotic translation initiation factor 2 alpha kinase 3): involved in, ISS; IEA
- TMCO1 (transmembrane and coiled-coil domains 1): involved in, ISS
- WFS1 (wolframin ER transmembrane glycoprotein): involved in, IEA
